# regulation of conjugation with cellular fusion

Organism: Schizosaccharomyces pombe
Source: Gene Ontology annotations
Aspect: biological process
Evidence codes: IBA biological aspect of ancestor; IEA electronic annotation; IMP mutant phenotype

Any process that modulates the rate or frequency of conjugation with cellular fusion.

Genes annotated directly (6):
- gad8 (serine/threonine protein kinase (AGC family) Gad8): involved in, IEA
- ras1 (GTPase Ras1): involved in, IMP PMID:3071741
- scd1 (RhoGEF Scd1): involved in, IMP PMID:3071741
- ral2 (Ras1-Scd pathway protein Ral2): involved in, IMP PMID:3071741; IBA
- ecl1 (extender of chronological lifespan protein Ecl1): involved in, IMP (part of cellular response to zinc ion starvation) PMID:25204792; IMP (part of cellular response to iron ion starvation) PMID:25204792
- scd2 (Cdc42 GTPase complex scaffold subunit Scd2): involved in, IMP PMID:3071741

Further genes annotated to more specific terms (56):
- git5 (G protein beta subunit Git5)
- cdc2 (cyclin-dependent protein kinase Cdk1/Cdc2)
- amk2 (serine/threonine protein kinase AMPK (beta) regulatory subunit Amk2)
- pab1 (serine/threonine protein phosphatase PP2A regulatory subunit B-55 Pab1)
- ppk18 (serine/threonine protein kinase Ppk18)
- mat1-Mi (M-specific transcription factor Mi)
- sxa2 (serine carboxypeptidase Sxa2)
- ppa2 (serine/threonine protein phosphatase PP2A catalytic subunit Ppa2)
- mam2 (pheromone p-factor receptor Mam2)
- mei3 (meiosis inducing protein Mei3;protein Mei3)
- mat1-Mc (M-specific transcription factor Mc)
- byr2 (MAP kinase kinase kinase Byr2)
- gap1 (GTPase-activating protein Gap1)
- tor1 (TORC2 serine/threonine protein kinase Tor1)
- igo1 (serine/threonine protein phosphatase inhibitor Igo1)
- ste11 (DNA-binding transcription factor Ste11)
- cig2 (G1/S-specific B-type cyclin Cig2)
- gaf1 (DNA-binding transcription factor, nutrient sensing, zf-GATA-type Gaf1)
- shk2 (PAK-like kinase Shk2)
- cdc42 (Rho family GTPase Cdc42)
- gcn5 (SAGA complex histone acetyltransferase catalytic subunit Gcn5)
- sck1 (serine/threonine protein kinase S6K family Sck1)
- map2 (P-factor pheromone Map2)
- rst2 (DNA-binding transcription factor, glucose starvation sensing, Rst2)
- zfs1 (zinc finger protein)
- pac2 (cAMP-independent regulatory protein Pac2)
- sty1 (mitogen-activated protein kinase Sty1)
- ssp2 (AMP-activated serine/threonine-protein kinase catalytic subunit Ssp2)
- sds23 (protein sds23)
- ste7 (meiosis specific arrestin family membrane adaptor Ste7)
- git11 (heterotrimeric G protein gamma subunit Git11)
- ssp1 (calcium/calmodulin-dependent (CaMKK) protein kinase Ssp1)
- mei2 (RNA-binding protein Mei2)
- sin1 (MAP kinase-interacting protein Sin1)
- esc1 (transcription factor Esc1)
- spt8 (SAGA complex subunit Spt8)
- msa1 (RNA-binding protein Msa1)
- sck2 (serine/threonine protein kinase S6K family Sck2)
- mip1 (WD repeat-containing protein)
- cbs2 (protein kinase activator)
- pat1 (serine/threonine protein kinase Ran1/Pat1)
- tor2 (TORC1 serine/threonine protein kinase Tor2)
- cap1 (adenylyl cyclase-associated protein Cap1)
- gpa2 (heterotrimeric G protein alpha-2 subunit Gpa2)
- byr1 (MAP kinase kinase Byr1)
- moc3 (DNA-binding transcription factor Moc3)
- git1 (C2 domain protein Git1)
- map3 (pheromone M-factor receptor Map3)
- gpa1 (G-protein alpha subunit)
- git3 (G-protein-coupled receptor Git3)
- ksg1 (serine/threonine protein kinase Ksg1)
- fkh2 (DNA-binding forkhead transcription factor Fkh2)
- cyr1 (adenylate cyclase)
- prr1 (stress-responsive DNA-binding transcription factor Prr1)
- srk1 (MAPK-activated protein kinase Srk1)
- map1 (DNA-binding transcription factor, MADS-box Map1)

Identifier: GO:0031137
Parent terms: is a regulation of reproductive process
Regulates: regulates conjugation with cellular fusion
Child terms with annotated genes: negative regulation of conjugation with cellular fusion (26); positive regulation of conjugation with cellular fusion (35)
